microRNA set: RP11-800A3.4
Species: Homo sapiens
Database: miEAA, NPInter mature

microRNAs (1):
hsa-miR-106a-3p
